Gene set: indoles
Species: Homo sapiens
Database: Harmonizome dataset Phosphosite Textmining Biological Term Annotations
Description: Any compound containing an indole skeleton. (Chemical Entities of Biological Interest Ontology, CHEBI_24828)
Set type: biological term
Association: protein-biological term associations by occurrence of biological term in abstracts of publications describing phosphosite on protein
Measurement: association by text-mining

Genes (141):
RPS6, KCNK2, PPP1R13L, GFAP, RPS6KA4, TLR5, AKT1, HDAC7, SNAP23, RET, PPP1R3B, PRKAA2, PPP1R1A, BRCA1, KCNQ1, MDM4, RAF1, STAT3, PPP1R14A, MEF2A, MTOR, RPS6KB1, RGS19, SLC38A3, RELB,
ADAM17, HTR1B, SMC1A, MAPK9, NFKBIA, IKBKB, PLN, DLG4, STXBP1, KCNJ3, NEDD9, MPZ, HES1, PPP2CA, CDK1, CASR, FLT1, CFL1, TNNT2, CTNNB1, SNAP25, CRMP1, TP53, MAPT, NR1I2,
MYL12B, PTGIR, HVCN1, GJA1, SCG5, KRT8, STAT5B, GSK3B, GRIA2, GRIN2B, EGFR, ROCK2, INPPL1, PTK2, TARDBP, VASP, PEBP1, PRKCA, KIT, PTK2B, PTS, PITPNB, MAPK14, NOS3, ASS1,
MAP1B, DLX3, SRC, SHC1, PRKD1, RPS6KA5, TSC2, PPP1R1B, AR, SFPQ, HNRNPC, PRKD2, ACACB, CTTN, MAP3K11, H3-3B, PXN, SIK2, MAPK1, RELA, CREB1, EIF2AK2, TBXA2R, MYL9, IQGAP1,
CORO7, OCLN, CNR1, CDK2, LAT, STAT5A, TFAP2A, NTRK1, HTR1A, NACC1, CDH1, ACACA, KCNK10, BAD, LRRK2, STK11, GSK3A, ATM, ZAP70, H2AX, NTRK2, PRKCI, EIF2B5, KCNJ5, MET,
CHEK1, SIK1, POLR2A, MAPK3, RB1, PPP1R12A, PRKCE, SPRY2, PRKCD, CAMK2A, RPS6KA1, LCP1, CPEB1, LCK, ZC3HAV1, NOLC1
